Organism: Rattus norvegicus
Source: miEAA, KEGG mature

microRNAs (26):
- rno-miR-92b-3p
- rno-miR-29a-3p
- rno-miR-181d-3p
- rno-miR-132-3p
- rno-miR-290
- rno-miR-499-5p
- rno-miR-139-5p
- rno-miR-21-5p
- rno-miR-378a-3p
- rno-miR-30a-5p
- rno-miR-30c-1-3p
- rno-miR-195-5p
- rno-let-7a-5p
- rno-miR-25-3p
- rno-miR-384-5p
- rno-miR-199a-5p
- rno-miR-338-3p
- rno-miR-200a-3p
- rno-miR-9a-5p
- rno-miR-181c-5p
- rno-miR-101b-3p
- rno-miR-1-3p
- rno-miR-133a-3p
- rno-miR-146a-5p
- rno-miR-203a-3p
- rno-miR-350

microRNA set: Alzheimer disease
